# TAF7 (TATA-box binding protein associated factor 7) (part 2 of 2)

Organism: Homo sapiens
Source: GTRD 20.06
Method: at least one ChIP-seq meta-cluster of the factor in the promoter, -1000 to +100 bp from the transcription start site

Bound genes, continued:
AUNIP, H3C1, ENSG00000214265, FAU, ELAVL1, CYP51A1-AS1, RAB22A, ILF2, DUS4L, NOXA1, WDR31, ARL2-SNX15, HMGN3, USE1, BICD2, AKAP1-DT, CCDC90B, INTS6L-AS1, NIFK, OIP5-AS1, BAMBI, HECTD2, RIGI, AUTS2, FOXJ3,
SLC35A2, NIPA2, RPA2, MKKS, ENSG00000274430, AKAP13, TP53BP2, MIF4GD-DT, NET1, KIFBP, UBE4A, ENSG00000251550, GOT1-DT, TRIP4, ZBTB25, CMC1, COG5, PIKFYVE, CCNG2, ZSCAN9, TMEM52, SKP1, BECN1, RETSAT, C2orf42,
ENSG00000233396, COPZ1, LRRC37A3, DRC8, ENSG00000256407, CDR2, HSP90AB1, CC2D2A, AL353708.1, RNF121, TVP23C, IER5L, C2orf69, FLT3LG, ADARB1, NDUFAF3, MYH10, HMGCS1, YME1L1, CCDC59, AC074044.1, LINC02166, NASP, CRTC3-AS1, C1orf35,
CZIB-DT, AL139099.4, SKIC3, RPL18, ZNF79, PRDX2, TUT1, DSCC1, RANBP10, RAD23B, CCDC134, EIF3L, RPS10-NUDT3, RAB7A, TPST1, IBA57, AGRN, PFDN4, SAP130, KLF6, NPPC, DENR, FBXL5, ENSG00000254860, EIF2AK3-DT,
WFS1, GRIPAP1, RSL24D1, PRKDC, EID1, OSER1-DT, ENSG00000224128, BDNF-AS, DCLRE1A, PSIP1, AP001437.1, C6orf62, GATAD2A, FARP2, CEP43, AP004609.3, MIR4733, ZNF8-ERVK3-1, FIRRM, CIART, RPS5, ENOX2, ZSWIM1, DUS2, SLC2A1,
SNORA73A, ZNF18, ENSG00000273432, PLEKHF2, SCYL3, HNRNPA3, APTR, ZNF638, BEX2, RNU4-2, FYRD1, AP001160.3, H4C5, ARSK, TOMM70, DRG1, HID1, SEC22C, ENSG00000183929, GINS4, DEK, ST20, CABLES1, HEXIM2, TMEM14B-DT,
KLHL8, TIPARP, SYVN1, SNAI3, DDIAS, MYL6B-AS1, TYW3, SREK1IP1, AXL, PFN2, MBD3, USP54, CNOT12, SCAMP4, NAMPT-AS1, NUDT16-DT, PEX12, CCT6B, RGS2, RASA2, SP6, GHITM, LSM11, ACP2, ATRX,
WEE2-AS1, USP34, NHERF1, GATB, LIN52, ABCA3, GSE1, FLCN, TUBA1A, ATF3, TRADD, H2AC21, ENSG00000263307, ATP5MF, AURKB, ACBD5, SMPD2, DDX11L2, NAA35, AC015908.4, LRRC51, THUMPD2, AC010719.1, AASDH, SLC71A1,
MTRFR, ZMAT4, NCBP2, ENSG00000272869, NMT1, BOD1L1, ARHGAP26, LOC101928053, EIF4EBP2, DDX46, SNHG16, GLO1, ZNF816, USHBP1, PXN-AS1, IL17D, STC2, MAEA, PPP4R3B-DT, MIR9-1HG, INTS6-AS1, HSPA1B, SART3, AC134772.1, BAIAP2,
ANKRD11, BCAT2, NUDCD3, DOCK7, MAU2, AC079305.3, ENSG00000246889, PDE8A, SLC16A6, PAF1, AC009133.4, C9orf163, AC243585.2, ZDHHC1, RPSA, DDX50, TMEM11, ENSG00000272647, AL022313.2, SCARNA16, CDC37L1-DT, ENSG00000267268, SCARNA2, RHOF, SWI5,
TP53INP1, PLAGL2, DNAJC7, NELFCD, VPS53, RABGAP1, RITA1, HNRNPA0, MRPL44, UNC50, CWF19L1, FASTKD4, NDUFS2, MRPL12, ETV5, RPL23A, HMOX2, HAP1, DSCR8, COPB2, ARL1, PSMG2, EEPD1, CNN2, PRDX3,
AL162231.2, ENSG00000223725, ZNF878, COG8, DDB2, METTL2B, CMTR1, MPND, ZNHIT2, B4GALT4, RPL35, NPAT, RSAD1, LEMD3, DDX49, H2BC15, APBA2, ASCC1, CWC22, GTF2H3, PRC1, Z94721.1, MIR5188, AL031848.2, LLGL2,
HS3ST3B1, RARG, PYGB, RBM34, MYLIP, ENSG00000251445, ENSG00000224467, RCHY1, YY1, C19orf81, KDM4A, COPS6, WHSC1L2P, MMADHC-DT, EPHA2, IARS1, MRPL30, RFESD, B3GNT2, DTNB, BRIX1, ADAM9, ZNF561-AS1, ZNF282, CEP76,
SNRPA1-DT, OSGEPL1-AS1, ANKS1A, DCUN1D5, ZBED8, CENPF, ENSG00000188002, DDX59, ARL5B, GID8, ENSG00000232065, AC002470.1, SUFU, GIT1, PLCB4, IDH1, HELQ, TXLNA, AP001160.2, SLC5A3, SMAP1, TUBB2B, PANK1-AS1, ZNF121, SRSF7,
SUGT1P1, SARS2, TMEM97, COX7B, LOC124904634, RPL27, RPL41, DPY19L3-DT, PGD, ZNF146, TMEM14B, CHORDC1, ZNF490, INTS6, LASP1, SLC24A1, MRPS35, NRL, RAB8A, CHEK2, WWC1, STMP1, BRMS1L, TIAL1, GSTO2,
ZNF766, ASAP3, MRPL50, RPL30, CLDN1, UBB, ZBTB40, PRDM4, GPATCH2, MIR153-1, MAPK14, SMC1A, FBXO21, BCL10, ENSG00000228265, ENSG00000232022, C11orf98, SORL1, AMOTL2, LOC100507053, MCTS2, NUCLEOLIN, GPX4, TMEM138, INSIG1,
EIF2AK3, ZNF544, AC078802.1, BCDIN3D-AS1, ANKZF1, GGCX, ENSG00000253603, LIN28B, ADO, AC133919.1, KCNIP2-AS1, LOC124904613, SAP18, ETFA, PTTG1, ALG8, LINC01287, ENSG00000115239, ERCC6L2, GCC2-AS1, ARSG, LENG9, MKRN1, AL158835.2, DIS3,
ENSG00000196295, RNVU1-2, SEPTIN7P9, VLDLR-AS1, APLP2, HNRNPC, NDUFS7, ZBED1, HSDL2, NFX1, ITM2B, AL162171.1, NFKBIA, RAP1B, MED28, HNRNPAB, ISL2, DNAAF6, MIR3188, CBLL1, SNHG1, ATP13A1, TPM2, ENSG00000229388, NUP188,
ACTN4, FAM135A, ENSG00000271040, NDUFS5, AC007250.1, NOM1, RPL35A, EXOSC10, ATP5PO, RTN4, ORC1, NMT2, EEF2K, ADPGK, PRELID1, ADAT2, EEFSEC, AL109945.1, CEBPA-DT, ELOA, ENSG00000170919, USP1, SNRNP35, TOP1, MIR933,
INPP5A, YBX3, ITFG1, METTL3, AKIRIN1, LRRC37A6P, FREM2, NT5DC3, ENSG00000257379, NDST2, PIK3R3, RNU4ATAC, ZNF84-DT, TSLIG2, KATNB1, KIF20B, CLK1, PPAN, TBC1D22A, LIPI, ENSG00000260170, ZSCAN30, SPAST, RAD17, POLR3E,
ADAMTS20, COMMD2, RNVU1-26, TMX1, ZNF682, INO80D, DLG2, DIAPH1, MYBL1, WDR36, G2E3-AS1, ARL5A, BMP2K-DT, HMGB2, PGGT1B, SLC12A2, ZNF627, ZNF266, SLC30A1, AC087388.1, AC243571.2, COX10-DT, TMEM68, RNPS1, ISCA1,
VAMP7, NLE1, RNASEH2C, PRICKLE3, MRPS22, ZC3HC1, BOLA3, KATNA1, ACVR2B-AS1, NEK9, B2M, BX284668.6, HSCB, ACTB, ADGRF3, DNAJC25, NACC1, PAXBP1, CRY2, BTF3, ANKHD1-EIF4EBP3, ALDH1A2, SLC39A9, POLR2J, SAP30BP,
INTS14, EXOG, KCTD10, CCT7, TRGV5P, STMN1, AC245052.1, MACROH2A1, HSP90B1, MUTYH, PSPC1, H3C10, UCHL1-DT, STRN4, PHKG2, HMGXB3, MFF, RPL24, WBP4, AC024651.2, POLR2B, TLE4, SNRNP27, ENSG00000258465, SLC27A5,
RPL37, UBAP2, BDP1, SIL1, DSCR4, ATF5, ENSG00000225039, ZNF133, SEMA7A, TERF1, RBBP5, RAP2B, PSMD12, GEMIN5, ZSCAN25, GPANK1, COXFA4, ZNF672, OXA1L, BLOC1S6, ZMPSTE24, PDLIM4, HEXB, VARS2, DLL1,
BAIAP2-DT, C6orf132, MTCP1, RPS13, EIF1AX, ENSG00000260404, MALT1, AC008764.6, SLC3A2, C8orf33, ELK4, ENSG00000265257, PHAX, SMARCD1, TRIM25, ZDHHC16, RNF7, LINC01635, MED15, POLB, ORMDL2, CCNI, LOC730098, HK2-DT, VARS1,
CASP3, ARHGAP12, YBX1, SGF29, SNORD60, ZNF670, CHRNA7, FASTKD2, ENSG00000111850, HCP5, ZNF66, SNORD15A, CSMD2, AC137630.3, NFKB1, ELF2, DHTKD1, CCDC7, REPS1, ANTKMT, AC034102.3, NUDT7, SYT17, WARS2, BANCR,
HK2, SF3A2, ENSG00000273004, PSME3, ALG11, ILK, PRPSAP1, TSLIG3B, UBE2W, ENSG00000279164, STMN3, CNIH3, TRAPPC9, DSE, ERCC4, GPR19, TRIB2, ERGIC3, HTATSF1, AGA, SFXN5, CHURC1-FNTB, RPL32, ENSG00000228791, ACSL3,
NPPB, UBE3C, GALNT10, NEK2, ENSG00000277444, RNF40, H6PD, CEP350, ENSG00000272277, ZNF790-AS1, BAG3, DNPH1, TXLNG, LIX1L-AS1, SRCAP, BARHL1, AL137802.2, CPSF4, ENSG00000267990, SMARCD2, ALDH6A1, RPS8, DNLZ, ZBTB45, TAF2,
SVBP, SNRPB, NACA, MYC, ENSG00000203804, MIR4519, CCAR2, RNVU1-27, FSCN1, PIBF1, ENSG00000246263, SND1, HIF1A, TMEM256, RAB5IF, ENSG00000245750, TCF4, LINC00958, MPI, EMC6, CGN, ENSG00000227492, MTHFD1L, CERS6, FAM133B,
TTC23, LOC127814295, WTAP, AL137856.1, MIR3913-1, PPP1R12B, EIF4E2, PTDSS1, ZNF852, LOC124902453, FUT8, BCL2L2-PABPN1, ELOC, RPS24, ARK2N, TTC23L-AS1, SAFB, HLCS, TTC27, ENSG00000276302, CCT5, SNORD27, AKAP9, LARGE2, ABCA11P,
BEX1, RRBP1, POP4, TRIM24, MORF4L2, MIR6781, CDH1, SLC66A3, PTEN, EIF1AY, ENSG00000279579, BOLA3-DT, GTF3C6, EIF3M, RAB17, DNM1, RPL6P25, HPRT1, PPIP5K2, RCOR1, ARID5A, MZT2A, PRKAG1, STRN, NOXO1,
MRPL35, SYT1, NDEL1, EZR, RBMXL1, ENSG00000264187, CCNA2, DGLUCY, OSGEP, MRPL58, LOC124903629, YEATS4, LARP4, ENSG00000247735, NUP88, RMP24, KAT14, RPL10, ZNF669, CDC6, RNF144B, SF3B2, ENSG00000280331, MRFAP1, C1D,
DPH3, CYYR1, TVP23C-CDRT4, SRA1, GPR137C, NEAT1, ID3, METTL22, SMPDL3B, MRPL1, MID1IP1, CKB, RSL1D1, PIK3CB, POP1, ZNF573, CARHSP1-DT, GCC1, MAK16, DNAJB4, EPB41, XRCC6, GATD1, RNF216P1, PSMB7,
AC133552.5, POLR2J3-UPK3BL2, FAM32A, POLR3A, NDUFAF8, CLSPN, PDPR, DHX33, RPS27A, SNORD25, MCF2L, SULT6B1, HDAC4-AS1, AF213884.3, FAM117A, ENSG00000273299, MAZ, BRPF3, CLYBL, UNC119, PDAP1, RAB33B-AS1, PAIP1, ERBIN, ARID4A,
R3HCC1, AC103591.3, CDK12, TFPT, NRXN3, CLSTN1, BTG3, ZNF511, LOC124901405, ZNF30, ZNF566-AS1, VPS37D, PRAME, STOML2, PSTK, PIP4P2, IGFL4, PGAP3, GCC2, UBE2S, IMMT, SEC63, XRN1, OTX2, ENSG00000224063,
IGLV3-22, RNF103-CHMP3, ENSG00000200084, TAF4, RNU5F-1, BMPR1A, CDC42EP4, PPP6C, CLPX, STARD5, HDLBP, PRPF38B, NOL8, MED18, LCK, CCDC157, AL031432.3, ECT2, ZNF311, RNF44, AC040914.1, CDC123, ARCN1, ZNF589, AKIRIN2,
CCDC150, MEX3A, MRPS31P5, WWC2, PPM1B, ZC3H6, SNORA50C, H4C3, CYB5R3, LMTK2, DYNLL2, TGDS, ST7-OT4, TMEM116, NRDC, WASF2, VPS35, SUPT3H, ZNF300, CBX4, EDRF1, INKA2, ELMOD3, H2BC6, SLC66A1,
AL138995.1, RSBN1L, SEC23A, USPL1, HEATR5A, MTMR7, CTSV, RPL10A, HACD2, YIPF7, CTR9, PAPOLA, ENSG00000254483, TMEM101, COMT, UGGT1, ETFRF1, ZNF581, CCND2, CDK10, RHBDD3, ABLIM1, KANSL1-AS1, MTR, PHF5A,
EPS15, KIF2C, UBE2E1, RNVU1-24, ATG4B, AAAS, CDC37, ENSG00000265342, ENSG00000279602, NDUFB5, ABHD5, STKLD1, LINC00910, MGAT5, ZCCHC9, YJU2, TRIM41, NR2C2, INO80E, LDLR, NT5DC1, MAPK8IP2, ZC3H7B, KIZ, JOSD1,
ZNF442, ARFGEF1-DT, GTSF1, STAG3L3, HTT, MRPS6, NDUFS6, COX5B, PGS1, USP53, NRXN1, TRIM36, NFE2L1, ITCH, RPF1, CBX5, RPS9, ZNF106, NDUFA5, KCNC3, ANLN, ANKLE2, FIS1, UTRN, SYF2,
PGRMC1, TCOF1, KPNB1-DT, PSMD7, ZNF841, GLYR1, ASF1A, UHMK1, PCF11, PAPOLG, BLTP3B-DT, ZBTB39, AK6, JAKMIP2-AS1, THBS1, SFXN1, POLDIP3, ENSG00000272086, UQCC1, HAUS5, LINC03014, ALKBH7, LRRN1, OIP5, HIST1H3B,
H2BC17, P2RX4, CARD8-AS1, SF3B6, SDF4, ZNF542P, RMST, SPRYD4, PPP1R12A-AS1, AEBP2, AL357078.1, TOMM6, RHBDD2, PLBD1-AS1, GARS1, NDUFS3, ATAD2, ACO2, RPS17, ARHGEF37, GBA1LP, ENSG00000280734, ENSG00000178636, CETN3-AS1, XPC,
MAD2L2, CORO7, ENSG00000283549, TCAF1, WBP1, FBXO25, DDX60L, RNVU1-19, LTAP1, PNN, IQGAP1, KCNH1, IFT74, CACYBP, KEAP1, CACUL1, H4C13, ENSG00000226856, CFL2, SOCS2-AS1, SPATA17, CALD1, CADM2, RNA5SP146, ABCC12,
NOP9, PTPN12, SRRM3, ZC3H12C, RORA-AS1, ZNF33B, PPP4R4, SLC35B1, CYB5R4, PAWRP1, NECAP1, PET100, CCS, PCNP, RPS23, RPLP1, CDK2, CAPN5, NDUFA9, RPRD1B, GATC, RIBC1, TMEM267, SMIM20, TSC22D1,
CELF4, NUP42, SOX2-OT, ENSG00000273537, RTTN, NSFL1C, NAA20, RCN1, RHOB, EIF6, ENSG00000100101, SPOUT1, DENND2B, IMPDH2, SFSWAP, SNORD59A, MKRN3, TSSK3, LINC01756, ENSG00000180385, SHLD2, RF02164, SERTAD1, HOXB2, EPS8,
TP53RK, PLBD2, HMGCL, ZNF839, NPM1, RPL37A-DT, VPS9D1-AS1, TRMT44, MAP3K3, UBTD1, PRPF4, VMP1, BRWD1, AC092143.2, ELL2, ENSG00000257921, RNVU1-22, SPINT2, FRG1, MTERF1, TRGV1, DCAF6, VPS4A, MRPL49, JMJD8,
HLA-A, MYDGF, TTI2, AQR, PRKCA, ADGRL2, MGME1, AC023347.1, RFT1, SMIM14, MTA3, LINC01732, RAB10, GGA3, LITAF, ENSG00000223473, ATG5, DESI2, HDAC9, RAB3GAP1, TET2, SARAF, H1-3, TBL3, NUP62CL,
STXBP1, ENSG00000235214, REV3L, RBM12B-DT, PSMD7-DT, ENSG00000280440, ENSG00000254732, USP22, KMT2C, DHX15, VWA5A, MAFB, TET1, LRRC75B, UBE2F-SCLY, HSPA5, KPNB1, ENOPH1, WDR12, CYB5R5, SLC39A7, AL133346.1, ENSG00000159239, AC007029.1, AL691482.3,
FBF1, CENPL, C14orf132, OAZ2, HNRNPUL1, PLK3, DUSP12, TRAJ35, PLEKHM3, MACIR, C19orf53, TRMU, YY1AP1, SNAPC4, ENSG00000253320, PPP1R7, REEP5, FSTL3, PTPA, RAD21-AS1, TBCC, SH3GL1, RPL34, PPP4R3A, UROS,
PCGF3-AS1, NEK1, NSL1, AC092279.1, ENSG00000267751, C21orf58, RRP15, SAE1, PER1, GPBP1L1, GLI3, COPS7A, SRP9, S100A2, MRPL36, IQCH, LEPR, CHTOP, CDIP1, DDX19B, SNORD101, ENSG00000250061, H2AZ1, RNVU1-31, CHRNB2,
EFCAB11, LMO4, ENSG00000259635, POLA2, PATL2, EDF1, SCAMP1, SLTM, TXNRD1, ENSG00000236269, ACTN1, FIBP, PHGDH, COG4, RAB24, SMC3, MCRIP1, PPP4C, ENSG00000272162, PKD1P6, HMCN1, IFT52, UPF1, CLIC4, PAN2,
ENSG00000279140, ENSG00000236200, LIMA1, SKA1, DYNC1H1, OGFOD3, SNHG3, AP005329.3, SOX11, RN7SL525P, NANP, KLF1, ULK2, SRPK1, DAND5, TYSND1, SNX3, ZNF778-DT, SF1, PTS, AC118553.1, MNAT1, H2AC15, IRF1, ENSG00000280187,
MAP4, PHLPP2, LCMT1-AS1, RAD23A, TRIR, ENSG00000226553, APP, SAXO1, PCM1, ENSG00000270435, ERMARD, AC011495.3, AMMECR1, KDM4D, KCNQ1OT1, CBFB, AC125494.1, NME1, AC114271.1, ADGRL3, ENSG00000279576, EPHA4, NHSL1, ENSG00000267140, MIR22HG,
RSBN1, SURF4, NUP153, OCIAD1, ACTN1-DT, ENSG00000236208, AL445248.1, STK11IP, PIGU, POR, PIGB, ZNF271P, HAGH, ENSG00000259687, TDP1, AC012358.3, NGRN, UBE2Z, AL139035.1, MARVELD2, MRPL53, TBC1D23, HAPSTR1, RUSF1, ENSG00000268061,
GDI2, NDUFA10, TMPO, MNT, CHERP, ENSG00000279879, IFT122, TPM3, OTUD3, RBM17, COA4, EXOC1L, ITGB5, PIGBOS1, ENSG00000277072, AC133550.3, AFG3L2, CCT6P3, TIGD5, NDUFA3, USO1, ACP1, MIR3945, POLR2F-AS1, MAIP1,
FGF2, MIR148A, GLT8D1, MATCAP2, Z93241.1, ZNF335, ENSG00000144785, RN7SL521P, ZFAND5, WIZ, ENSG00000260927, AC079834.2, ENSG00000252211, CNTRL, NUCKS1, UBP1, WRNIP1, ZC3H13, RFK, FAM216A, ENSG00000229539, SMARCC1, SH3BGRL2, POP5, TRBV8-1,
MRPS12, TRAF6, ADD2, ARPC4, MIR3143, EXOSC5, ZNF408, UBN1, POLR2L, TBC1D31, TOP3B, GEMIN7, CDV3, SLC25A33, OSBP2, VMA12, BROX, FZD5, CENPC, THEM4, OTUB1, HPS4, STAG1-DT, FGFR1OP2, ATP6V1G1,
RNASEH2A, CDK5RAP2, KANSL1, RPS18, RNVU1-28, C4orf36, ZNF610, NUDT5, EHD4, TPGS1, SNRPG, ENSG00000260778, GTF2F2, PTPN21, UTP6, AFF1, RARS1, RCOR3, POM121, TMEM38B, CPT1C, DSTN, AURKA, TOMM22, CCDC174,
BICD1, ENSG00000255432, ZMIZ1-AS1, RNU6-502P, CCT4, RRM2B, CENPB, AC007881.3, DOT1L, TM2D3, PLK2, FRG1CP, CDT1, ACOT8, AP2S1, ATP5MC3, CLDN6, RNU5A-8P, ZNF786, ENSG00000282996, SEPTIN1, ACADSB, CSE1L-DT, YWHAH, SLC71A3P,
SERF2, PELI1, DLGAP5, ZNF189, UTP14A, CEMIP2, ANKRD45, CEP20, FRAS1, RPS10, SERPINI1, GCLC, TFRC, ENC1, GLG1, KDM5C, ENSG00000228801, H2BC21, CARNMT1, SNORD49A, DRAP1, LINC00680, POLG, TXNDC11, TRDMT1,
SIRAL1, SLC12A2-DT, IBA57-DT, DTL, SNORD43, MERTK, ST7L, ENSG00000258704, ENSG00000234426, CCDC121, SCP2, PARAIL, PTRHD1, LOC101927609, RN7SL1, EIF2S3, TESMIN, ENSG00000159216, RNU2-17P, ZER1, LINC00339, UQCRC1, LSM8, ZNF767P, XRCC5,
EME2, CCDC25, DIPK1A, TLE1-DT, EMSY, CIAPIN1, LCMT1, ENSG00000246560, GGCTP1, GUF1, BCAM, MRPS11, RAD54B, CMTR2, FRS2, RNU7-27P, HIGD2B, TMED4, ENSG00000253720, PPIB, PPP2R3B, CNOT1, MARK4, RBM25, KCTD7,
ACTR8, SPATA1, ENSG00000272679, CCNB1, PHC1, ANKRD13C-DT, RFXANK, WDR74, PANK2, PARN, TMEM167A, KDM3A, ZYX, ENSG00000268858, PMF1-BGLAP, ENSG00000263884, BCAR3, SCRIB, ARPC3, LINC00467, CAPS2, ENSG00000260018, ELOVL7, TEX2, ZNF584,
SNHG7, TRIM56, QSOX1, PRIMPOL, KLHL26, MZT2B, PIERCE2, RAB11A, SLC35A4, MED29, SEPTIN10, MYEF2, PHKB, PPP1R15B, RNU1-108P, ANKRD54, RHOA, FPGS, RALGAPA1, ENSG00000229666, PRR13, LRRC37A5P, DYDC1, GAS2, TM2D1,
GOLGA7B-DT, CCDC9, UNC5B, ARL2, SPTAN1, AP003068.1, TK2, UBL7-DT, PURG, PATZ1, FASTKD5, AC104564.2, MIR548XHG, SMC2, ZNF432, ADAR, MYO5C, ZNF649-AS1, DIS3L2, ENSG00000186301, CALM2, ADM, H2AC25, MFF-DT, H2BC8,
LINC03011, VPS13B-DT, WDR20, NPLOC4, FAF1, DNAAF19, ATP7B, SHLD1, BMS1P4-AGAP5, DNMT1, NDUFB9, AC004771.4, MAT2B, MDN1, TMEM216, UBE4B, WDR43, SFT2D3, ENSG00000257327, SRSF2, APEX1, SELENOH, C19orf48P, ENSG00000267314, H3C12,
HSF2BP, MICU2, CSRNP2, NUBP1, TMEM144, MCM3, PRICKLE1, VTA1, TAF11, ENSG00000249345, ZNF227, ENSG00000225850, GPS2, ARGLU1, PRKCQ, RCL1, ENSG00000260735, BUD13-DT, KIF22, DDOST, GGA2, TRAPPC8, PPM1H, NNMT, PTOV1,
SEC61B, EAPP, LIMS1, ZMAT2, RPL15, ITGA3, SGPL1, DERA, WARS1, ENSG00000263809, ETF1, NOL7, TNFRSF11A, ZBTB20, E4F1, RHAG, RAB33B, RAD54L, ZNF577, GPATCH4, YIPF6, KCNG3, BRPF1, JUND, RNVU1-18,
MRPS34, RTL10, BNIP2, MAD2L1BP, TUBB6, RRAS2, NUDCD2, PDS5B, PPP1CC, RPLP0, PMAIP1, RNF139-DT, SNORD1C, AL355001.2, RPUSD4, ZNF619, RPL8, ALG1, MAP1S, PPWD1, NAE1, ADAM22, ACOX1, NUP107, ZHX1,
THAP4, WWC2-AS2, TBL2, SYP, UBN2, ENSG00000278144, NAV2, RANBP3, XPO4, RPS25, NOP16, MTUS2, PRPF39, AL353708.3, ANAPC1, PNRC2, AC142472.1, MIR17HG, FKBP2, CCDC169-SOHLH2, C5orf34, NOC4L, SAAL1, CHCHD7, H2AC20,
STK24, LINC01003, HJURP, PKD1L2, SERBP1, RHBG, LEPROT, MRPS33, SPN, INTS2, ULK1, CLEC4OP, SMAD5, ENSG00000261242, MANF, SPMIP4, ENSG00000244627, THAP6, RTEL1, AC010761.5, FLAD1, SETX, EXD1, ENSG00000257800, PRPF38A,
PPP6R2, CCNH, PKIA, NDUFA13, DICER1, TXNL1, PSMA1, CDK13, PSPH, SOWAHC, ID2, SART1, PLXDC1, PTOV1-AS1, PPDPF, ENSG00000255236, ZNF48, EPHX3, ENSG00000257135, RNVU1-21, KIF1B, MTHFSD, DDX19A, SELENOI, FCGRT,
PALS1, YTHDF2, HTT-AS, FOXRED1, ZFAND2A, TNFRSF21, AP4S1, PPARD, ENSG00000186448, STX5, EXOSC1, DMTF1, ZNF689, ABITRAM, PXK, SUGT1P4-STRA6LP, KCTD20, ARL4C, MRPS16, RANBP6, THOC1, HADH, SET, SPRED1, RPS21,
PGBD1, JADE2, PTAR1, SBNO2, TSR3, RABL6, LIN54, AEN, UQCRH, SRC, FAM222A, MGST1, AC015795.1, PGBD4, NEURL2, DNAH14, IL4I1, TPM4, ATP5IF1, USP7, HEXIM1, CRTC2, HBP1, ENSG00000186493, GSTK1,
LINC00933, NOSIP, MINDY2, SOD1, ENSG00000250299, FOXP1, DELE1, PPP3CB-AS1, ENSG00000226747, DLGAP4, PSAT1, ARL8B, TPD52L1, TXNDC16, LOC124909376, LINC01399, KPNA2, UTP20, ZNF519, BEX3, AL442128.2, ZNF622, PPRC1, ENSG00000237753, EED,
EXOSC9, PRP4K, ENSG00000256646, PDCD5, H2AC7, ARPP19, DDX6, ZNF724, LINC02453, HMGB1, RANBP3-DT, CTTN, SNRNP70, RNF141, ENSG00000256591, DOLK, ENSG00000279613, NSUN4, CMC4, TAF7, RPL37A, FBXO28, TUBGCP2, LAMA5, POLDIP2,
TMEM179B, MRPS15, DEPDC1, RPS3, BBS7, MIEF1, ZNF721, SNRNP200, RIF1, TERC, UBAP2L, TRMT61B, PEX19, NCAM2, TK1, CPSF7, CCNL1, NMRAL1, RIC3, BBS9, ENSG00000230258, LIAS, RNU1-67P, DUS1L, MPLKIP,
TUBA1B, NSRP1, ENDOD1, AARS1, IP6K2, PACC1, SCAND3-AS1, THRB, AC079949.2, SRSF3, CLCN6, PHF14, LAD1, TPP2, RNF41, KBTBD3, EIPR1, NUP160, DDHD2, LRRC1, GLMN, STK11, PCBP1-AS1, EIF2B5, RRP1B,
XBP1, H2BC11, SRI, WDPCP, RNU6-2, AKAP12, ENSG00000258982, TRIM52, ZFAND2A-DT, KATNBL1, USP15, XRCC4, YARS2, ITGB3BP, ZNF714, CLN8, ENSG00000263020, SUZ12, CACTIN, CCDC112, IGDCC4, ISLR2, COX6A1, GOT1, XKR9,
ZNF225-AS1, SNHG29, AC055811.3, DNAJC19, ZNF148, TSPAN3, BORCS7, UBE2N, BABAM1, TANGO6, AL157888.1, TMEM41B, NDUFB11, AP3M1, SEZ6, USP42, GORAB, OAZ1, RBM33-DT, RAN, TIMM29, SC5D, EIF4G3, TBCCD1, NFE2L3,
BCCIP, AVPI1, MIR7-3HG, MINCR, ATP5MC1, AC015802.4, LACTB2, MCU, BISPR, CSPP1, NRP2, ENSG00000263620, FAM76A, TBCD, TAFA5, UBA1, SETD9, NHLRC3, GOLGA2, MED28-DT, GPN1, DCP1A, EEF1AKMT2, ENSG00000206702, FBXW9,
ENSG00000240050, ENSG00000278050, FKBP5, TYW1B, RNVU1-3, DPP3, EBP, BUD13, TUBB2A, ENSG00000267699, PPM1G, WDR82, RELA, ACTL6A, ATF1, TCF25, NDUFB1, METRNL, KCTD21-AS1, UBE2Q2P6, STX5-DT, SDHB, ENSG00000234678, FAM131B-AS2, NDUFV3,
ABCF1, ZNF775-AS1, ENSG00000154874, CDC45, SREK1, ENSG00000064489, ENSG00000273654, LOC124902769, ZRANB2-DT, RPLP2, PHIP, POLG-DT, C15orf40, ENSG00000262001, PITRM1, TMEM39A, TMEM94, FABP5P3, AC120024.1, E2F6, ENSG00000258017, ACTG1, AL137009.1, LEPROTL1, ENSG00000251209,
DIXDC1, EPCAM, ZKSCAN8, TCF3, TP53TG5, ITK, NIT1, VAMP1, LZTR1, H2AZ2, MTPAP, ZC3H18, TEPSIN, ANP32A, ZNF608, BCL2L11, ENSG00000282827, FAAH, ENSG00000228175, LRIF1, SCOC, AMPD3, BOLA1, LGMN, THOC6,
RTRAF, RPL12, TCTA, TPM1, SLC26A6, Z98752.4, SLC25A3, GSS, GLRA1, ENSG00000269139, ENSG00000230124, CCDC169, ENSG00000270607, TSC1, NDUFS4, PRMT6, MIR146B, ENSG00000197943, S100A13, MRPS17, RPL7L1, ARHGEF12, MIR5787, ZNF32, CENPP,
GJA1, CHAF1A, CCT8, FLJ30679, NEK2-DT, CCT6A, ENSG00000206549, BTK, ACOX3, ZNF367, HMGN1, CEP95, KLHL27, STAU2, NCOA5, THADA, CEP120, CNPY4, SNRPF-DT, NDUFAF6, TMEM260, EFNB1, TTC12, ZNF169, POU2F3,
SECISBP2, ZSWIM6, XAB2, FOXO1, PPP2R1A, SHARPIN, LOC105370532, HSPA4L, KCNB1, ARPC1A, NIPBL, EIF4A2, RBM15, UBR3, WDR62, ZNF426-DT, XPO6, CATSPERD, SCAF11, SRRM1, CAP1, MMP16, SEC62, PSMA2, EHD3,
FADS2, LOC100507250, LYSMD2, IDH2, TNKS, ENSG00000270761, CAPZA1, ENSG00000274922, CCDC69, KDM5D, GPATCH3, ZNF891, AC020765.2, IDH3G, LMAN1, INAFM1, MORF4L1, ATG16L1, RBM28, ERI2, ZNF805, FHL2, RRS1-DT, RICTOR, ENSG00000116957,
HERPUD1, GNPTG, H2AC16, DDX18, BCL6, SLBP, CYP51A1, WNT1, FNBP4, AC015849.2, CHLSN, FDXACB1, BCL2L2, MAPK6, ARF4, CBX3P2, CHD9, PDSS1, LUC7L2, GANC, PAICS, TULP3, PPIH, ZNF574, SPIDR,
UBL7, BRCC3, RASAL2-AS1, CFL1, HINT3, ESYT1, FBXO31, BCAP31, GPR68, LZTS2, ATF2, COMMD10, BUD23, CDS2, H2BC7, ZNF2, ENSG00000278952, RPL17, AC083880.1, CPD, ENSG00000279132, GNAI2, KCTD9, MAN2C1, VPS45,
LOC101927687, RHCE, ETS2, MGAT2, MARCHF3, PCYOX1, POLR1C, ENSG00000246982, LBHD1, CCNG1, ADPRM, SUCO, PSMD2, CENPO, RNF138, RANBP2, UBC, RPA3, TEN1, EMC7, EMC3, PDIA3, MTHFD2, SMPD4, LITATS1,
GATAD1, KAT7, FNBP1L, FO704657.1, PSMD5, ZNF320, COG1, TRAPPC13, ACER2, SETDB2, OGA, MRPL47, MTMR12, DBNDD2, AKR7A2, RLF, UBQLN2, YAE1-DT, CPT2, RPS26, CCND3, AP000692.2, BCOR, ENSG00000278013, PLEKHG4,
NCKAP1, SLC25A35, APOOL, CHCHD5, CHD1, TMEM237, C2orf76, HESX1, CYB5B, MAPK1IP1L, NFATC3, RPH3A, AL080276.2, ARL15, ICE1, CCT2, FBXO5, DYNC1LI2-DT, SNX22, AC069213.1, STARD4, PIN1, ZNF430, ENSG00000267001, TAF6,
ENSG00000197912, COG2, LINC01547, MTIF2, ENSG00000245281, ENSG00000230832, SETD6, STAG3L4, KIF15, E2F7, MAP4K4, UTP11, RNF146, ELAC2, TJP3, GPHRA, SETDB1, PLTP, TSSC4, TCP1, NUF2, AC112220.2, MSH5-SAPCD1, INPP5F, ITGAE,
PTCD2, CEP85L, RRP7BP, AC105935.1, SNHG5, UQCC2, PCDH19, ALG2, DUSP1, LINC01586, ENSG00000281010, LINC02482, TOMM20, ZSCAN16-AS1, ZMYM5, PDPK1, POLE2, UFD1, ZNF775, RNU1-1, RNU1-65P, SNHG19, MAGI3, NOLC1, YLPM1,
AL358933.1, POFUT1, CLN6, SNORD84, OXCT1, EMSY-DT, TSR2, ENSG00000248121, FHL1P1, VSIG10, ENSG00000203497, ERBB3, AC026770.1, RPS14, MYO9B, ENSG00000277112, ZNF70, GCN1, MAGOH, STYX, CBLL1-AS1, SDSL, GNAS, TRUB1, MIR320A,
CFAP184, AGBL5, NHLRC2, MMUT, RBM18, RPL36A, AC096649.1, FAM149B1, DOHH, EIF3E, TMEM259, SS18, ZDHHC17, DNMBP, HMGN2, DTWD1, AC022613.2, SMIM15, TMEM39B, ENSG00000231154, AC126763.1, CLASP1, TPT1, ZWINT, INTS5,
UBE3B, AC016700.3, FAM219B, MAN1A1, CCNC, EXOSC2, WDR91, DTWD2, ZNF730, MRPL15, CTDP1, HTR5A, GOLGB1, WDHD1, GTPBP1, TXNDC12, CERT1, SALL4, RSPH4A, SNHG33, CCDC47, CSNK1A1, AL732314.6, AC026585.1, SNORA13,
SRGAP1, NUDT10, UBE2L3, MSH3, SPCS2, APOE, SLC16A9, METTL2A, JAKMIP2, GALNT18, GGPS1, WDFY2, ATMIN, ZNF26, F2RL1, CENPQ, RPL36AL, SZT2, ZNF8, AL731577.2, STK40, ENSG00000272410, ENSG00000261303, B3GALT6, PPP1R10,
ATG14, RGS9, ENSG00000245322, SEC24C, ENSG00000231304, TRAF4, AC008443.3, CDR2L, DCTN6-DT, MOCS1, ARL6IP1, SNHG11, ENSG00000255513, ACSF3, MSRB2, CDC42SE1, WDR18, MCM8-AS1, AC073842.2, BTG1, RAPGEF6, CHMP3, VRTN, ENSG00000158169, ZNF114,
ZNF180, GSTCD, SPTLC1, ENSG00000258568, ZAR1L, RRN3P1, AC068473.5, ZNF582, SMIM19, ZNF493, RPL7, C21orf91, H2AC13, AL513211.1, DGUOK, CKS2, C17orf75, C11orf24, MIR5695, ABHD13, FOSB, ENSG00000237004, DUT, ZSWIM3, ATP8B1-AS1,
SDHAF2, POLR1A, SLC39A10, ARL14EP, ENSG00000258186, GFI1B, UBE2J1, SAR1B, NUSAP1, ENSG00000233529, TIGD7, NBAS, GFOD3P, SP3, DPYSL2, DYNLT2, ENSG00000272617, TXN2, VEPH1, KPNA1, C1orf74, MRM2, ZC3H10, TSPYL2, OAZ3,
SMIM14-DT, ZCWPW1, TPI1, CENPK, SNX13, NR3C2, CCM2, ENSG00000272721, SEPTIN7-DT, SRP19, ANKRD13C, SMCR8, GINS1, PROSER1, MIR3912, MYADM, NFAT5, KLHL11, LRSAM1, MRPL18, PCBP2, PTK7, HYLS1, ENSG00000215237, UCHL1,
MCAM, NCBP3, PTCD3, RMDN1, NDUFA6-DT, NRSN2-AS1, USP16, H1-5, ATXN2L, RPS27, PURB, MIR4638, H3C7, SLIRP, ATF7IP2, PSMB6, COPS8, ZDHHC7, SF3B3, ZNF205, PSMC2, KIAA1143, MED26, SIRT1, ZNF337-AS1,
CWC27, ADGRB3, BRAF, TXNDC15, ENSG00000255198, POLR1G, CDK4, ENSG00000269110, SNORA57, ENSG00000272888, AL392023.1, KHDRBS3, BTBD3, METTL8, YARS1, STX18, SFT2D2, AC009086.2, H2AC12, TMEM245, DDX54, MARVELD3, MTLN, LEO1, TMEM203,
HOOK1, GRWD1, DYNC1LI1, RPL4, SHCBP1, RABGAP1L-DT, UCK2, HAUS8, NGDN, GRM2, NRARP, ACTR5, ZNF660, TATDN3, S100A1, KMT5B, SLC33A1, POLR2C, MAP3K4, APIP, CCN1, ENSG00000169093, MRPL22, DCAF8, EDRF1-DT,
HNRNPH3, KYAT3, NIP7, WDR5B-DT, EMC9, MSMO1, CDC20-DT, ZNF783, H1-4, UQCC5, VAT1L, CDC23, HAUS4, ENSG00000261071, ELAC1, OLMALINC, RBM33, SNORD46, FBXL12, NLK, EMG1-1, TLE1, ENSG00000273734, EMC10, GAPDH,
RTF2, ZBTB10, ZIC3, ENSG00000226853, NFYB, AC015726.2, AFG2A, FNTA, MSX2, LINC02432, ALDH4A1, TRMT2A, MPV17L, COX10, PCNX4-DT, WDR89, AGPS, NADK2, BRCA2, ENSG00000236352, ANO6, RTEL1-TNFRSF6B, NEK4, ZNF326, PCDH10,
ZBTB35, KIF11, HFM1, EXOC6, NCAPH2, ZNF738, USP24, ZNF816-ZNF321P, MOSPD1, RUFY1, SMPD4BP, ZNF566, ST20-MTHFS, PIH1D1, RNU4-1, CRLS1, LRRC41, PSCA, RPS11, B3GALNT2, PCDHAC1, METTL13, PPP2R5D, ENSG00000272657, CRYBG2,
SYNPO2, TPK1, AC022140.1, PPP2R2A, MRPS2, PTRH2, GPHRB, ENSG00000256825, RGL1, NKRF, AP3B2, RIOX1, SNRPF, ENSG00000266950, RNF115, BIRC6, PTBP1, USP39, MDH2, DDX47, ZFP36L2, SLC2A1-DT, RNF4, ARHGAP19, ETV2,
TIMM22, SPOCK1, ENSG00000248740, AP3S1, NLGN2, SELENOT, TTI1, PROSER2-AS1, USP45, ENSG00000234233, KBTBD11-OT1, STX18-AS1, ENSG00000277108, WDR70, KRT8, FTSJ3, PHB2, PDLIM5, BLTP3B, CSKMT, MSRB1, CTBP2, MRPL16, ARHGAP19-SLIT1, CDK11A,
TIMM44, RCAN2-DT, ATOX1, BSG, AC104640.1, EPRS1, STAG2, GAN, PPP5D1P, ZNF391, SLC9B1, AC093503.1, ENSG00000232412, ABHD3, NUMA1, LOC105374655, SLC25A16, GTF2E1, HYCC1, WRAP53, OR51B5, ERCC6L2-AS1, MRPS5, CAPZA2, AK3,
DZIP1, AL359711.2, MARCHF7, CLU, AHDC1, DNAJB12, ENSG00000273217, ZFAND2B, L3MBTL2, S1PR3, SDF2, BZW2, YAE1, RPL7A, MIR4482, WDR1, BORCS5, HADHA, QPCTL, POP7, KARS1, AC245014.3, SMARCD3, EIF3G, SSBP1,
METTL9, TUT4, DAP3, ENSG00000270673, TOMM7, CRIM1, ENSG00000259943, AC010271.2, AL118558.3, NFE2L1-DT, NSMAF, ATM, SHC4, PPM1F, GORASP2, GNAI3, EFCAB7, LARP1, TARS3, CATSPER2P1, KMT2D, SIPA1L1, SLC30A5, BUD31, ZNF23,
TMEM175, MAPKBP1, TSEN2, CDK1, PIP4K2B, ATP5ME, ENSG00000233902, GPR158, ENSG00000277524, DDX52, CCDC186, SNRNP40, APBB3, ENSG00000261067, AL365436.2, NOA1, DLAT, SLC7A1, UCP2, MIR302D, DDX39B, MTX2, TARDBP, ANKHD1, PDSS2,
Y_RNA, MIR7-3, TAF4B, GARIN5A, SPDL1, RHOBTB3, ZNF655, RLIM, CLDN12, S100PBP, AL161772.1, DLGAP1, PDCD4, ZNF394, PPP1R9A, TMEM126B, FBXO30, FAM227B, RBM27-POU4F3, ZNF461, TRAF7, ENSG00000260342, ENSG00000279362, PFDN2, MESD,
ENSG00000256073, ZNF334, ZNF385A, TCTN3, POGLUT2, KBTBD2, LARS1, FHOD1, RRAGA, CISD2, CTSC, PEX7, HM13, ENO3, EXOC5, DTYMK, RBM27, ARL13B, ZSCAN21, CCDC13, PHF19, CLDN3, DNAJB1, XRCC2, NOD1,
HNRNPLL, PFKFB3-AS1, NCOR1, AL021878.2, TSPAN2, HSPE1-MOB4, AC005013.1, CBR3-AS1, ENSG00000272822, MYSM1, ZFYVE16, LOC101929270, NPTN, ALKBH5, DPY30, NOL12, GPR155, ZNF506, ATP5PB, TENT5C-DT, CCDC14, ACAD10, IDH1-AS1, CDRT15P3, ZNF91,
GLA, ENSG00000255234, EPM2AIP1, NSMCE2, DNAJC18, LPP-AS2, ENSG00000249307, TASOR, POLD4, VMAC, ENSG00000261717, AL162258.2, AC013394.1, ARHGAP42, NKIRAS1, GSTP1, NABP1, EIF2A, ZNF93, HBS1L, METTL15, VCL, CIDECP1, AC127002.2, TTC12-DT,
TAF6L, SNHG32, CEBPA, CYB561A3, MST1R, SAMD4A, AKAP2, ENSG00000268750, SCG5, LOC729732, NCKAP5L, FANCG, ATP5MF-PTCD1, BCL2L1, ARPC5, ACER3, SYN1, ENSG00000230337, SNORD26, PIGG, THAP7, GLOD4, RAVER1, SACK1D, TRMT1,
EIF3J, NEIL2, ZNF649, DIABLO, NUDT16L1, RUNX2, ENSG00000269755, USP11, ZFP42, ENSG00000255508, VAMP2, RNVU1-2A, PHTF1, ZNF502, CSRP2, SENP1, NORAD, AC114956.1, PGBD2, CLTA, COMTD1, NDUFA7, TIPIN, PSMA4, GZF1,
SOX13, CHD7, RDH11, AC067750.1, ZNF107, ZNF254, LARP1B, SMURF2, PSMB3, RMND1, ARL4D, SELENOF
